microRNA set: GO0034056 estrogen response element binding
Species: Mus musculus
Database: miEAA, miRWalk GO mature

microRNAs (1):
mmu-miR-503-5p
